Organism: Mus musculus
Source: Mouse Genome Informatics, Mammalian Phenotype annotations of single-gene genotypes

Genes whose perturbation gives this phenotype (13):
- Gdnf (glial cell line derived neurotrophic factor): Gdnf<tm1Bbd>/Gdnf<tm1Bbd> PMID:8657306; Gdnf<tm2Bbd>/Gdnf<tm2Bbd> PMID:8657306
- Gfra3 (glial cell line derived neurotrophic factor family receptor alpha 3): Gfra3<tm1Adav>/Gfra3<tm1Adav> PMID:11585795; Gfra3<tm1Hmd>/Gfra3<tm1Hmd> PMID:10482239; Gfra3<tm1Jmi>/Gfra3<tm1Jmi> PMID:12160745
- Sox10 (SRY (sex determining region Y)-box 10): Sox10<Dom>/Sox10<Dom> PMID:11156606
- Dusp1 (dual specificity phosphatase 1): Dusp1<tm1Brv>/Dusp1<tm1Brv> PMID:20702711
- Artn (artemin): Artn<tm1Jmi>/Artn<tm1Jmi> PMID:12160745
- Pds5b (PDS5 cohesin associated factor B): Pds5b<tm1Jmi>/Pds5b<tm1Jmi> PMID:17652350
- Bax (BCL2-associated X protein): Bax<tm1Sjk>/Bax<tm1Sjk> PMID:8816704
- Elp1 (elongator complex protein 1): Elp1<tm1.2Id>/Elp1<tm1.2Id> PMID:22922231; Elp1<tm1.1Id>/Elp1<tm1.2Id> PMID:22922231
- Alk (anaplastic lymphoma kinase): Alk<tm2.1Ics>/Alk<+> PMID:24811913; Alk<tm2.1Ics>/Alk<tm2.1Ics> PMID:24811913
- Hrk (harakiri, BCL2 interacting protein (contains only BH3 domain)): Hrk<tm1Nnz>/Hrk<tm1Nnz> PMID:15084651
- Bcl2 (B cell leukemia/lymphoma 2): Bcl2<tm1Mpin>/Bcl2<tm1Mpin> PMID:8755480
- Erbb3 (erb-b2 receptor tyrosine kinase 3): Erbb3<tm2Cbm>/Erbb3<tm2Cbm> PMID:9637684
- Maged1 (MAGE family member D1): Maged1<tm1.1Urfm>/Maged1<tm1.1Urfm> PMID:18772898

Further genes annotated to more specific terms (33):
Myo9a Ntf3 Kifbp Actn4 Brd2 Polb B9d2 Ffar3 Coro1c Setd5 Ssr2 H13 Slc20a2 Psph Phox2a Atp11a Egln3 Rpgrip1l Ltap1 Smg9 Cfap53 Nsun2 Morc2a Ret Npat
Adcy9 Sh3pxd2a Ntrk1 Unk Creb1 Chtop Rala Ngf

Phenotype: abnormal superior cervical ganglion morphology
any structural anomaly of the group of neurons that is the largest of the sympathetic trunk; normally lies at the base of the skull and innervates the head and neck
Identifier: MP:0001011
Synonyms: abnormal ganglion cervicale superius morphology
Parent terms: is a abnormal paravertebral ganglion morphology
Child terms with annotated genes: enlarged superior cervical ganglion (2); absent superior cervical ganglion (9); small superior cervical ganglion (33); superior cervical ganglion degeneration (1)
